GO term: inositol 1,3,4,5 tetrakisphosphate binding
Species: Xenopus tropicalis
Database: Gene Ontology annotations
Description: Binding to inositol 1,3,4,5 tetrakisphosphate.
Identifier: GO:0043533
Synonyms: InsP4 binding; IP4 binding
Parent terms: is a anion binding; is a alcohol binding
Aspect: molecular function
Evidence codes: IBA biological aspect of ancestor

Genes annotated directly (1):
- astn2 (astrotactin 2): enables, IBA
